Organism: Mus musculus
Source: Mouse Genome Informatics, Mammalian Phenotype annotations of single-gene genotypes

Genes whose perturbation gives this phenotype (1):
- Acads (acyl-Coenzyme A dehydrogenase, short chain): Acads<del-J>/Acads<del-J> PMID:2712823

Phenotype: ethylmalonic aciduria
increased concentration of ethylmalonic acid in the urine; ethylmalonic acid is a dicarboxylic acid obtained by substitution of one of the methylene hydrogens of malonic acid by an ethyl group
Identifier: MP:0030615
Parent terms: is a dicarboxylic aciduria
